abnormal germ layer morphology
Mus musculus, Mouse Genome Informatics, Mammalian Phenotype annotations of single-gene genotypes

any structural anomaly of the layer of cells produced during the process of gastrulation during the early development of the animal embryo, which is distinct from other such layers of cells, as an early step of cell differentiation

Identifier: MP:0014138
Parent terms: is a abnormal embryonic tissue morphology
Child terms with annotated genes: abnormal ectoderm morphology (34); abnormal endoderm morphology (7); abnormal mesoderm morphology (126)

Genes whose perturbation gives this phenotype (1):
- Pkn2 (protein kinase N2): Pkn2<tm1a(KOMP)Wtsi>/Pkn2<tm1a(KOMP)Wtsi> PMID:26774483

Further genes annotated to more specific terms (161):
38dlp, Acvr1, Acvr1b, Adam10, Adamts9, Aktip, am, Amn, Arc, Arhgap29, Arid1a, Armc5, Axin1, Bmp4, Bmp5, Bmp7, Bmpr1a, Bmpr2, Bptf, Brca1, Chd8, Chrd, Chuk, Cops3, Cripto,
Csnk2a1, Ctnnb1, Cxxc1, Cyp4f39, Dact1, Ddx11, Dh, Dhx9, Dkk1, Dll1, Dll3, Drap1, Dync2i2, Dync2li1, Ecsit, Eif4g2, Elf5, En1, Eomes, Epb41l5, Epha2, Exoc4, Exosc1, Ext1, Ext2,
Fdxr, Fgf10, Fgf8, Fgfr1, Fgfr2, Fn1, Foxa2, Foxd3, Foxf1, Foxh1, Fuz, G6pdx, Gas1, Gclc, Gdf3, Gli3, Gng5, Gnpnat1, Gpr161, Grem1, Grhl3, Gt(ROSA)26Sor, Hand2, Hira, Hnf4a,
Ift38, Irf6, Isl1, Itga5, Jag2, Kat2a, Kmt2a, Knk, l11Jus38, l4Jus11, Lhx1, Lrp4, Lrp6, Macf1, Mecom, Mesd, Mesp1, Mesp2, Metap2, Mib1, Mixl1, Msgn1, Mtch2, Mycn, Myl1,
Nckap1, Nf2, Nfe2l1, Nodal, Nsd1, Nup133, Otx2, Ovol2, Pax2, Pdpk1, Pierce1, Pik3c3, Pitx2, Pknox1, Plpp3, Pofut2, Poglut1, Ppp1r35, Ppp1r8, Ppp2ca, Prickle1, Prkar1a, Ps, Ptpn11, Rac1,
Rad51, Reck, Ripk4, Rspo2, Rtel1, Sfn, Ski, Slc31a1, Smad2, Smad4, Smarcc1, Sox17, Sp8, Srf, Stat3, Supt20, T, Tbx3, Tbx6, Tcf15, Tcf7l1, Tenm4, Tfap2c, Tgfb3, Tjp2,
Trim28, Trim59, Trp63, Tsg101, Ubiad1, Vps41, Wls, Wnt3, Wnt5a, Xrcc1, Zfp568
